# positive regulation of cellular component biogenesis

Organism: Homo sapiens
Source: Harmonizome dataset GO Biological Process Annotations 2015
Set type: biological process

Any process that activates or increases the frequency, rate or extent of cellular component biogenesis, a process that results in the biosynthesis of constituent macromolecules, assembly, and arrangement of constituent parts of a cellular component. (Gene Ontology, GO_0044089)

Genes (270):
IDE, CDC42EP4, TNF, HRK, PROX1, PDCD6IP, ARPC1A, HAS3, GRB2, SERPINF2, ARPC3, SOX9, CNOT6L, GPRASP3, OXTR, CARMIL1, FHOD1, ESPN, CNOT2, CEP295, NRXN3, HYAL1, ICE1, CDC34, ITGB1BP1,
HNF1A, ACTR3B, GSN, ARPC5L, TPM1, CCL26, KIT, CDC42EP5, PPM1E, BCL2L11, MYO3A, RALB, IQGAP2, NF2, NLGN1, TSC1, SUMO1, SCIN, HCK, ATAT1, PMAIP1, MAP3K1, ARHGEF10, ACTR3C, MYLK3,
AJUBA, APOA1, SDC4, SNX9, MTSS1, CLU, GPM6A, ARPC5, TPPP, LDB2, MAPT, PFN2, JUN, CTNNB1, FOSL1, RGCC, ARHGEF5, SPIDR, S100A10, CDC42EP2, TWF2, NCKAP1L, HDAC6, PPM1F, NLGN3,
CCL21, EPHB1, BIK, CCK, MYO3B, RHOA, BAIAP2L1, NEURL1, TGFB1, NKX2-5, PAK1, BAG4, RAC1, VPS4B, CCN2, ARHGEF15, NCK2, HRAS, MIEN1, PLK4, RHOQ, CDC42EP3, TAL1, WASHC1, ARF6,
NRXN1, RACK1, CDC42, NOX4, DLG1, MED25, HNF1B, ARL2, PALM, THBS2, FNBP1L, ALOX15, AGRN, PTK2B, TAF1, EPHA1, RICTOR, VCP, SPIRE1, OXT, ARAP1, SYNDIG1, CBLN1, TWIST1, BAX,
TENM1, MYOC, RALA, STUB1, CTTN, SH3GLB1, CBLN2, SORBS3, AIM2, WNT1, SDCBP, SPIRE2, ARPC2, PRKCE, FES, BMP10, RGS2, MMP1, SRF, CCR7, ROCK1, FAF1, VIL1, SETX, WNT4,
VASP, AQP1, SRC, WASF2, ICAM1, GSK3B, FMN1, ELAPOR1, LIMS1, FAS, PRKCA, BRK1, UBE2V2, SFRP1, JMY, RAC2, CNOT6, MPP7, TPR, EPB41L5, CHGA, GHRL, CLRN1, SDC1, CCL24,
WNT7A, KDR, UNC13B, IRF8, AHR, CSF2, RAPGEF3, NR1H2, LRRC4B, CXCL13, AGT, TRIM27, CDC42EP1, EPS8L1, COL16A1, CSF3, SRPX2, PAXIP1, LCP1, TACR1, NCKAP1, WNT11, F2RL1, ARPC1B, BBS4,
PSRC1, WASL, CDKN1B, PSMC5, SYNPO, C15orf62, SMAD3, CUX2, PIEZO1, MIEF2, TP53, PAN3, IL5, NPHS1, FUZ, BRAF, MECP2, COBL, CNOT1, CCL11, CLTRN, EPS8L2, ACTR2, STX18, EVL,
BCAS3, HAP1, MLST8, KIRREL1, APC, ACTR3, TGFB3, TAC1, SLAIN2, CAND1, FER, BCLAF1, CAPG, BDNF, MITF, NLGN2, PYCARD, GPR65, PLEK, EDN1, MTOR, EPHB3, ACE2, ASIC2, VEGFA,
MMP3, TGFBR1, PTPRJ, WNT10B, CLIP1, LIMK1, CCL19, NCK1, CAV3, JCHAIN, BMP7, HRG, BID, PFN1, EPHB2, KISS1R, BMF, DPYSL3, CAV1, TEK

Link: http://amigo.geneontology.org/amigo/term/GO:0044089
